Organism: Homo sapiens
Source: Harmonizome dataset HPO Gene-Disease Associations
Set type: phenotype
Association: gene-phenotype associations by mapping disease genes to disease phenotypes
Measurement: association by data aggregation

Genes (10):
BPNT2, CCBE1, EFNB1, FGFR1, FGFR2, FGFR3, MASP1, RAB23, RECQL4, TWIST1

Gene list: coronal craniosynostosis
Premature closure of the coronal suture of skull. (Human Phenotype Ontology, HP_0004440)
Link: http://compbio.charite.de/hpoweb/showterm?id=HP:0004440
